Organism: Homo sapiens
Source: Harmonizome dataset CTD Gene-Disease Associations
Set type: disease
Association: gene-disease associations by manual literature curation
Measurement: association by literature curation

Genes (2):
SLC39A13 COL3A1

Gene list: Ehlers-Danlos Syndrome
A collagen disease and a monogenic disease that is characterized by extremely flexible joints, elastic skin, and excessive bruising caused by a heritable defect in collagen synthesis, which leads to marked healing difficulties. EDS has five cardinal signs, which may be present to some degree in all of the subtypes. These five cardinal signs are skin fragility, blood vessel fragility, skin hyperelasticity, joint hypermobility, and characteristic subcutaneous nodules. (Human Disease Ontology, DOID_13359)
Link: http://ctdbase.org/detail.go?type=disease&acc=MESH:D004535
